Compounds and their targets, DrugCentral
Organism: Homo sapiens

pimavanserin: HTR2C (inverse agonist; pKi 8.8; gpcr); HTR2A (inverse agonist; mechanism of action; pKi 9.3; gpcr)
ramosetron: HTR3A (antagonist; mechanism of action; pKi 10.22; ion channel)
palonosetron: HTR3A (antagonist; mechanism of action; pKi 10.5; ion channel); HTR3B (pKd 9.74; ion channel)
indisetron: HTR3A (antagonist; mechanism of action; pKi 8.74; ion channel)
azasetron: HTR3A (antagonist; mechanism of action; pKi 9.268; ion channel)
tyramine: HTR3A (pEC50 4.59; ion channel); BACE1 (pKd 2.7; enzyme); TAAR1 (agonist; mechanism of action; pEC50 7.16; gpcr)
octopamine: HTR3A (pEC50 7.62; ion channel); TAAR1 (agonist; pEC50 5.8; gpcr)
flutamide: HTR6 (pKi 5.082; gpcr); AR (antagonist; mechanism of action; pKi 5.89; nuclear hormone receptor); CYP1A2 (pKi 5.356; enzyme)
toremifene: HTR6 (pKi 5.38; gpcr); ESR1 (modulator; mechanism of action; nuclear hormone receptor); ESRRG (nuclear hormone receptor)
sulfadimethoxine: HTR6 (pKi 6.206; gpcr)
clopenthixol: HTR6 (pKi 6.77; gpcr)
mupirocin: IARS (pIC50 9.1; enzyme)
lifitegrast: ICAM1 (pIC50 8.53; unclassified); ITGAL (antagonist; mechanism of action; pIC50 8.046; adhesion); ITGB2 (antagonist; mechanism of action; pIC50 8.046; adhesion)
tonzonium: IDE (pEC50 4.27; enzyme)
biotin: IDE (pEC50 5.6; enzyme)
rolitetracycline: IDE (pIC50 4; enzyme); RAD52 (pIC50 4.54; nuclear other)
cefmetazole: IDE (pIC50 5.16; enzyme)
ivosidenib: IDH1 (inhibitor; mechanism of action; pIC50 7.149; enzyme)
enasidenib: IDH1 (pIC50 5.3; enzyme); IDH2 (inhibitor; mechanism of action; pIC50 7; enzyme)
dichlorophen: IDO1 (pIC50 4.15; enzyme); SLC22A1 (pIC50 5.08; transporter); HSPA5 (pIC50 4; unclassified)
enilconazole: IDO1 (pIC50 4.64; enzyme)
sertaconazole: IDO1 (pIC50 5.08; enzyme)
mitomycin: IDO1 (pKi 4.6; enzyme)
peginterferon beta-1a: IFNAR1 (agonist; mechanism of action; membrane receptor); IFNAR2 (agonist; mechanism of action; membrane receptor)
interferon beta-1a: IFNAR1 (agonist; mechanism of action; membrane receptor); IFNAR2 (agonist; mechanism of action; membrane receptor)
interferon beta-1b: IFNAR1 (agonist; mechanism of action; membrane receptor); IFNAR2 (agonist; mechanism of action; membrane receptor)
peginterferon alfa-2a: IFNAR1 (agonist; mechanism of action; membrane receptor); IFNAR2 (agonist; mechanism of action; membrane receptor)
peginterferon alfa-2b: IFNAR1 (agonist; mechanism of action; membrane receptor); IFNAR2 (agonist; mechanism of action; membrane receptor)
ropeginterferon alfa-2b: IFNAR1 (binding agent; mechanism of action; membrane receptor); IFNAR2 (binding agent; mechanism of action; membrane receptor)
emapalumab: IFNG (antibody binding; mechanism of action; pKd 9.1; cytokine)
teprotumumab: IGF1R (antagonist; mechanism of action; pIC50 9; kinase)
omalizumab: IGHE (antibody binding; mechanism of action; pKd 8.16; antibody)
oprelvekin: IL11RA (agonist; mechanism of action; membrane receptor); IL6ST (agonist; mechanism of action; membrane receptor)
ustekinumab: IL12A (antibody binding; mechanism of action; cytokine); IL12B (antibody binding; mechanism of action; cytokine); IL23A (antibody binding; mechanism of action; cytokine)
guselkumab: IL12B (antibody binding; mechanism of action; cytokine); IL23A (antibody binding; mechanism of action; cytokine)
tildrakizumab: IL12B (antibody binding; mechanism of action; pKd 9.5; cytokine); IL23A (antibody binding; mechanism of action; pKd 9.5; cytokine)
secukinumab: IL17A (antibody binding; mechanism of action; cytokine)
ixekizumab: IL17A (antibody binding; mechanism of action; cytokine)
brodalumab: IL17RA (antibody binding; mechanism of action; pKd 9.2; membrane receptor); IL17RC (antibody binding; mechanism of action; pKd 9.2; membrane receptor)
rilonacept: IL1A (inhibitor; pKd 11.854; cytokine); IL1RN (inhibitor; pKd 11.215; unclassified); IL1B (inhibitor; mechanism of action; pKd 12.301; cytokine)
